Organism: Homo sapiens
Source: miEAA, GO Annotations indirect mature

microRNAs (27):
- hsa-miR-519c-3p
- hsa-miR-142-3p
- hsa-miR-573
- hsa-miR-30d-5p
- hsa-miR-636
- hsa-miR-4478
- hsa-miR-30b-5p
- hsa-miR-519a-3p
- hsa-miR-4795-5p
- hsa-miR-30e-5p
- hsa-miR-4473
- hsa-miR-484
- hsa-miR-4263
- hsa-miR-218-5p
- hsa-miR-302c-3p
- hsa-miR-520f-3p
- hsa-miR-512-3p
- hsa-miR-3929
- hsa-miR-576-5p
- hsa-miR-30c-5p
- hsa-miR-143-5p
- hsa-miR-6884-5p
- hsa-miR-3616-5p
- hsa-miR-485-5p
- hsa-miR-562
- hsa-miR-30a-5p
- hsa-miR-519b-3p

microRNA set: heparosan-N-sulfate-glucuronate 5-epimerase activity (GO:0047464)
